microRNA set: positive regulation of leukocyte tethering or rolling (GO:1903238)
Species: Homo sapiens
Database: miEAA, GO Annotations indirect mature

microRNAs (69):
hsa-miR-1292-5p, hsa-miR-4743-3p, hsa-miR-548o-3p, hsa-miR-5586-5p, hsa-miR-130a-5p, hsa-miR-7162-5p, hsa-miR-155-5p, hsa-miR-6513-3p, hsa-miR-221-3p, hsa-miR-4742-3p, hsa-miR-3977, hsa-miR-23b-3p, hsa-miR-519e-5p, hsa-miR-26b-5p, hsa-miR-595, hsa-miR-3143, hsa-miR-23c, hsa-miR-8059, hsa-miR-181a-2-3p, hsa-miR-4471, hsa-miR-3686, hsa-miR-493-5p, hsa-miR-1180-3p, hsa-miR-6818-5p, hsa-miR-31-5p,
hsa-miR-136-5p, hsa-miR-373-5p, hsa-miR-4530, hsa-miR-345-5p, hsa-miR-515-5p, hsa-miR-888-5p, hsa-miR-574-5p, hsa-miR-17-5p, hsa-miR-2115-5p, hsa-miR-489-3p, hsa-miR-627-3p, hsa-miR-5695, hsa-miR-3145-5p, hsa-miR-371b-5p, hsa-miR-1256, hsa-miR-338-3p, hsa-miR-204-3p, hsa-miR-6885-3p, hsa-miR-383-3p, hsa-miR-3065-5p, hsa-miR-5571-5p, hsa-miR-17-3p, hsa-miR-5011-5p, hsa-miR-616-5p, hsa-miR-2277-3p,
hsa-miR-6867-5p, hsa-miR-3120-3p, hsa-miR-6083, hsa-miR-3913-3p, hsa-miR-190a-3p, hsa-miR-224-3p, hsa-miR-516b-3p, hsa-miR-1323, hsa-miR-10a-3p, hsa-miR-516a-3p, hsa-miR-4646-5p, hsa-miR-630, hsa-miR-6509-3p, hsa-miR-199a-3p, hsa-miR-3662, hsa-miR-8070, hsa-miR-23a-3p, hsa-miR-222-3p, hsa-miR-4652-3p
